Organism: Homo sapiens
Source: GTRD 20.06 (part 3 of 4)
Method: at least one ChIP-seq meta-cluster of the factor in the promoter, -1000 to +100 bp from the transcription start site

Bound genes, continued:
IFTAP, IGDCC4, IGF1R, IGF2BP1, IGF2BP2, IGF2BP3, IGFALS, IGFBP3, IGFBP4, IGFBP5, IGFBP7, IGFBP7-AS1, IGHM, IGHMBP2, IGHV3-30-2, IGHVII-15-1, IGKJ1, IGKJ2, IGKJ3, IGKJ4, IGKJ5, IGKV1-12, IGKV1-27, IGSF3, IGSF5,
IGSF8, IGSF9, IKBIP, IKBKB, IKBKB-DT, IKZF2, IKZF3, IKZF4, IL10RB, IL11, IL11RA, IL12B, IL12RB2, IL15RA, IL16, IL17B, IL17RC, IL18, IL18R1, IL1R1, IL1RAP, IL21R, IL22RA1, IL23A, IL27RA,
IL34, IL36RN, IL4I1, IL4R, IL5, IL6R, IL6ST, IL6ST-DT, IL7R, ILF2, ILF3, ILF3-DT, ILK, ILKAP, IMMT, IMP4, IMPA2, IMPACT, INF2, ING1, ING4, INHBA, INIP, INKA2, INO80,
INO80D, INPP1, INPP4A, INPP4B, INPP5B, INPP5F, INPPL1, INSIG2, INSYN2B, INTS1, INTS10, INTS15, INTS3, INTS4, INTS5, INTS6, INTS6-AS1, INTS6L, INTS6L-AS1, IP6K1, IP6K2, IPO4, IPO7, IPO8, IQCE,
IQCH, IQCH-AS1, IQCM, IQSEC1, IQSEC2, IQSEC3-AS3, IQUB, IRAG1-AS1, IRAG2, IRAK1, IREB2, IRF1, IRF2, IRF2-DT, IRF2BP2, IRF3, IRF7, IRS2, IRX3, IRX5, ISCA1, ISCU, ISG20, ISG20L2, ISLR2,
ISM1, IST1, ISY1, ISY1-RAB43, ISYNA1P1, ITFG1, ITFG2, ITFG2-AS1, ITGA1, ITGA11, ITGA2, ITGA3, ITGA4, ITGA5, ITGA6, ITGA7, ITGA9, ITGA9-AS1, ITGAM, ITGAV, ITGB1BP1, ITGB2, ITGB3, ITGB3BP, ITGB5,
ITGB6, ITGB8, ITGB8-AS1, ITK, ITM2B, ITPA, ITPK1, ITPKA, ITPKC, ITPR1, ITPR1-DT, ITPR2, ITPRID2, ITPRIP, ITPRIPL2, ITSN1, ITSN2, IVNS1ABP, IWS1, JADE1, JADE2, JAG1, JAGN1, JAKMIP1-DT, JARID2,
JARID2-AS1, JKAMP, JMJD1C, JMJD4, JMJD7, JMJD7-PLA2G4B, JMY, JPH1, JPH2, JPT1, JRK, JRKL, JTB, JTB-DT, JUN, JUND, KALRN, KANK1, KANSL1, KANSL1-AS1, KANSL1L, KANSL3, KARS1, KAT14, KAT2A,
KAT5, KAT6A, KAT8, KATNA1, KATNAL1, KATNB1, KATNBL1, KATNIP, KAZALD1, KAZN-AS1, KBTBD11-AS1, KBTBD11-OT1, KBTBD2, KBTBD3, KBTBD4, KBTBD7, KBTBD8, KCNA5, KCNB1, KCNC4, KCNC4-DT, KCNE3, KCNG1, KCNH1, KCNH6,
KCNIP4, KCNJ10, KCNJ14, KCNJ2, KCNJ2-AS1, KCNK7, KCNN3, KCNN4, KCNQ2, KCTD1, KCTD10, KCTD13, KCTD15, KCTD17, KCTD18, KCTD2, KCTD20, KCTD3, KCTD5, KCTD7, KCTD9, KDM1A, KDM2A, KDM2B, KDM3A,
KDM3B, KDM4A, KDM4B, KDM4D, KDM5A, KDM5C, KDM6A, KDM7A, KDM7A-DT, KHDC1, KHDRBS1, KHDRBS3, KHK, KHSRP, KIAA0319, KIAA0319L, KIAA0513, KIAA0825, KIAA1328, KIAA1549, KIAA1586, KIAA1671, KIAA1755, KIAA1958, KICS2,
KIF11, KIF12, KIF13B, KIF16B, KIF18A, KIF18B, KIF1B, KIF20B, KIF21A, KIF23-AS1, KIF27, KIF3A, KIF4B, KIF5A, KIF5C, KIF6, KIFAP3, KIFBP, KIFC2, KIFC3, KIN, KIRREL2, KIRREL3, KIRREL3-AS3, KISS1R,
KIZ, KLC2, KLC3, KLF10, KLF11, KLF15, KLF17P2, KLF2, KLF2-DT, KLF4, KLF6, KLF7, KLHDC1, KLHDC10, KLHDC2, KLHDC8B, KLHL10, KLHL12, KLHL17, KLHL21, KLHL26, KLHL27, KLHL28, KLHL33, KLHL36,
KLHL40, KLHL42, KLHL5, KLLN, KLRF2, KLRK1, KMT2C, KMT2D, KMT2E, KNL1, KNTC1, KPNA1, KPNA2, KPTN, KRABD2, KRI1, KRIT1, KRT18, KRT18P14, KRT18P15, KRT18P55, KRT18P7, KRT34, KRT5, KRT72,
KRT73-AS1, KRT80, KRT8P28, KRT8P41, KRTAP2-3, KRTAP2-4, KRTAP4-2, KRTAP4-8, KRTAP9-3, KRTAP9-8, KSR1, KTN1, KTN1-AS1, KXD1, KY, KYAT1, L2HGDH, L3HYPDH, L3MBTL1, LACC1, LACTB, LACTB2, LACTB2-AS1, LAG3, LAMA1,
LAMA3, LAMA4, LAMA5, LAMB1, LAMC3, LAMP1, LAMP3, LAMTOR2, LANCL2, LAP3, LAPTM5, LARP4B, LARP4B-DT, LARP6, LARS2, LASP1, LAYN, LCA5, LCA5L, LCE1E, LCE2A, LCOR, LCORL, LCP1, LCP2,
LDB2, LDHA, LDHB, LDLR, LDLRAD3, LEF1, LEKR1, LENG1, LENG9, LEO1, LEPROTL1, LETM1, LETM2, LETR1, LFNG, LGALS3BP, LGALS8, LGALS8-AS1, LGALSL, LGI2, LHB, LHFPL2, LHFPL6, LHX2-AS1, LHX9,
LIAS, LIFR, LIFR-AS1, LILRA1, LIMCH1, LIMD1, LIMD2, LIMK1, LIMK2, LIMS1, LIN37, LIN52, LIN54, LIN7B, LIN9, LINC00028, LINC00240, LINC00293, LINC00294, LINC00304, LINC00316, LINC00336, LINC00426, LINC00457, LINC00460,
LINC00472, LINC00477, LINC00484, LINC00486, LINC00601, LINC00607, LINC00620, LINC00629, LINC00636, LINC00662, LINC00667, LINC00670, LINC00706, LINC00853, LINC00857, LINC00863, LINC00886, LINC00933, LINC00964, LINC01007, LINC01043, LINC01072, LINC01089, LINC01109, LINC01116,
LINC01124, LINC01126, LINC01140, LINC01144, LINC01194, LINC01216, LINC01239, LINC01260, LINC01291, LINC01307, LINC01356, LINC01359, LINC01391, LINC01409, LINC01410, LINC01426, LINC01429, LINC01431, LINC01495, LINC01497, LINC01503, LINC01506, LINC01514, LINC01547, LINC01551,
LINC01569, LINC01574, LINC01605, LINC01607, LINC01619, LINC01623, LINC01635, LINC01703, LINC01748, LINC01757, LINC01775, LINC01778, LINC01779, LINC01816, LINC01823, LINC01829, LINC01830, LINC01844, LINC01849, LINC01852, LINC01884, LINC01954, LINC01956, LINC01962, LINC01970,
LINC02028, LINC02067, LINC02098, LINC02107, LINC02112, LINC02128, LINC02213, LINC02232, LINC02251, LINC02275, LINC02292, LINC02318, LINC02324, LINC02356, LINC02366, LINC02367, LINC02371, LINC02380, LINC02453, LINC02482, LINC02532, LINC02537, LINC02547, LINC02572, LINC02590,
LINC02593, LINC02610, LINC02614, LINC02643, LINC02709, LINC02724, LINC02739, LINC02749, LINC02762, LINC02774, LINC02777, LINC02824, LINC02831, LINC02846, LINC02875, LINC02901, LINC02944, LINC02980, LINC02981, LINC02984, LINC03015, LINC03033, LINC03133, LINC03146, LINC03199,
LINC03235, LINS1, LIPA, LIPT1, LIPT2-AS1, LITATS1, LIX1L-AS1, LLGL1, LMAN1, LMBR1, LMBR1L, LMBRD1, LMF1, LMLN, LMNA, LMNTD2, LMO2, LMO4, LMO7, LMTK3, LNC-LBCS, LNCOC1, LNCTAM34A, LNPEP, LNPK,
LNX1-AS1, LNX2, LOC100131496, LOC100287243, LOC100287808, LOC100288416, LOC100289230, LOC100419046, LOC100419293, LOC100420020, LOC100420347, LOC100420647, LOC100421259, LOC100421673, LOC100422399, LOC100422493, LOC100505942, LOC100506271, LOC100506474, LOC100507053, LOC100652758, LOC101926907, LOC101927269, LOC101927609, LOC101927661,
LOC101927687, LOC101927993, LOC101928053, LOC101928596, LOC101928796, LOC101929269, LOC101929470, LOC101929488, LOC101929494, LOC101929657, LOC102546299, LOC102723324, LOC102723670, LOC102723834, LOC102723838, LOC102724479, LOC105369147, LOC105369167, LOC105369728, LOC105370103, LOC105370792, LOC105370921, LOC105371083, LOC105371430, LOC105371773,
LOC105371824, LOC105372165, LOC105372430, LOC105372480, LOC105372988, LOC105373876, LOC105374655, LOC105375743, LOC105375826, LOC105378333, LOC105378933, LOC105379388, LOC107984948, LOC107985532, LOC107985789, LOC107986277, LOC107986453, LOC107986951, LOC107987282, LOC124900180, LOC124900193, LOC124900266, LOC124900275, LOC124900353, LOC124900372,
LOC124900521, LOC124900530, LOC124901355, LOC124901582, LOC124901619, LOC124902013, LOC124902453, LOC124902860, LOC124903031, LOC124903416, LOC124903629, LOC124903670, LOC124903931, LOC124904048, LOC124904154, LOC124904522, LOC124904695, LOC124904795, LOC124904890, LOC124904917, LOC124905092, LOC124906002, LOC124906195, LOC124906379, LOC124906712,
LOC124907725, LOC124909376, LOC127814295, LOC284788, LOC390332, LOC392787, LOC729732, LOC730098, LONP2, LONRF1, LOXL1-AS1, LPAR3, LPCAT3, LPCAT4, LPGAT1, LPGAT1-AS1, LPIN1, LPIN3, LPP, LPP-AS2, LRAT, LRATD1, LRBA, LRCH4, LRFN4,
LRIG1, LRIG2-DT, LRIG3, LRIG3-DT, LRP1, LRP10, LRP12, LRP3, LRP4, LRP4-AS1, LRP5L, LRP6, LRP8, LRPPRC, LRRC14, LRRC2, LRRC2-AS1, LRRC20, LRRC23, LRRC27, LRRC28, LRRC37A3, LRRC37A5P, LRRC37B, LRRC40,
LRRC41, LRRC42, LRRC43, LRRC45, LRRC49, LRRC4C, LRRC51, LRRC56, LRRC58, LRRC59, LRRC63, LRRC71, LRRC74B, LRRC75B, LRRC78P, LRRC8A, LRRC8C, LRRC8C-DT, LRRC9, LRRCC1, LRRFIP1, LRRFIP2, LRRIQ3, LRRK2, LRRTM3,
LRWD1, LSM1, LSM11, LSM12, LSM14B, LSM2, LSM4, LSM5, LSM7, LSMEM1, LSS, LTA4H, LTAP1, LTBP2, LTBP3, LTBP4, LTK, LTN1, LTO1, LUC7L3, LURAP1, LURAP1L, LURAP1L-AS1, LUZP1, LVRN,
LY6E, LY6G5C, LY6K, LY75, LY75-CD302, LYPD1, LYPD3, LYPD5, LYPD6, LYPD6B, LYPLA1, LYPLA2, LYRM1, LYRM2, LYRM9, LYSET, LYSMD1, LYSMD2, LYSMD3, LYSMD4, LZIC, LZTS2, LZTS3, MACF1, MACIR,
MACO1, MACROD1, MACROD2, MAD1L1, MAD2L1BP, MAD2L2, MADCAM1, MADD, MAFB, MAFF, MAFG, MAFK, MAGI1, MAGI2-AS3, MAGIX, MAGT1, MAIP1, MAK16, MAL2-AS1, MALAT1, MALSU1, MAML3, MAMSTR, MAN1A2, MAN1B1,
MAN2A2, MAN2B1, MAN2C1, MANBA, MANBAL, MANF, MAP1LC3B, MAP1S, MAP2, MAP2K2, MAP2K3, MAP2K5, MAP2K5-DT, MAP3K10, MAP3K11, MAP3K12, MAP3K2, MAP3K2-DT, MAP3K20, MAP3K3, MAP3K4, MAP3K4-AS1, MAP3K5, MAP3K7, MAP3K7CL,
MAP4, MAP4K2, MAP4K3, MAP4K3-DT, MAP4K4, MAP4K5, MAP7-AS1, MAP7D1, MAP9, MAPK14, MAPK1IP1L, MAPK8, MAPK8IP2, MAPK8IP3, MAPKAP1, MAPKAPK2, MAPKAPK3, MAPKAPK5, MAPKAPK5-AS1, MAPKBP1, MAPRE1, MAPRE2, MAPT, MAPT-IT1, MARCHF10,
MARCHF2, MARCHF4, MARCHF5, MARCHF6, MARCHF6-DT, MARF1, MARK2, MARK2P12, MARK3, MARK4, MARS1, MAST1, MAST2, MAST3, MAT2B, MATCAP1, MATCAP2, MATN2, MATN3, MATR3, MAZ, MBD2, MBD3, MBD4, MBD6,
MBLAC2, MBNL1, MBNL1-AS1, MBNL2, MBOAT1, MBOAT2, MBOAT7, MBTD1, MBTPS1, MBTPS2, MC3R, MCAT, MCC, MCCC1, MCEE, MCFD2, MCIDAS, MCL1, MCM10, MCM2, MCM3, MCM3AP, MCM3AP-AS1, MCM4, MCM7,
MCM8, MCRIP2, MCTS2, MCU, MCUB, MDC1, MDFIC, MDGA1, MDK, MDN1, MDS2, ME3, MEAF6, MEAK7, MECP2, MECR, MED1, MED10, MED12L, MED13, MED13L, MED14, MED15, MED16, MED18,
MED19, MED20, MED22, MED23, MED24, MED28, MED29, MED30, MED6, MED8, MED9, MEF2D, MEGF8, MEI1, MEIG1, MEIOB, MEIOSIN, MEIS2, MEIS3, MELK, MEMO1, MEPCE, MEPE, METAP1D, METAP2,
Metazoa_SRP, METRNL, METTL1, METTL13, METTL14, METTL14-DT, METTL15, METTL16, METTL21A, METTL22, METTL25B, METTL26, METTL2B, METTL5, METTL6, METTL9, MEX3A, MFAP2, MFAP3, MFAP4, MFGE8, MFHAS1, MFN1, MFN2, MFNG,
MFSD1, MFSD11, MFSD2B, MGAT1, MGAT2, MGAT4A, MGAT4B, MGAT5B, MGLL, MGME1, MGP, MGRN1, MIA2, MIB1, MIB2, MICAL2, MICAL3, MICALL1, MICALL2, MICB, MICOS10, MICOS10-DT, MICU2, MIDEAS, MIDEAS-AS1,
MIDN, MIEF1, MIEF2, MIEN1, MIER1, MIGA1, MIGA2, MILIP, MINAR1, MINDY1, MINDY4, MINPP1, MIOS, MIPEPP3, MIPOL1, MIR100HG, MIR1180, MIR1289-1, MIR1302-3, MIR1322, MIR1470, MIR150, MIR152, MIR153-1, MIR1538,
MIR17HG, MIR181A2HG, MIR190A, MIR191, MIR1915, MIR1915HG, MIR196A1, MIR199A1, MIR199A2, MIR199B, MIR210, MIR210HG, MIR211, MIR22HG, MIR23A, MIR27A, MIR298, MIR301B, MIR3074, MIR3143, MIR3153, MIR3154, MIR3164, MIR3166, MIR3178,
MIR3181, MIR3188, MIR3193, MIR320A, MIR33B, MIR3613, MIR3649, MIR3659HG, MIR3678, MIR3681HG, MIR3913-1, MIR3926-2, MIR425, MIR4258, MIR4259, MIR4263, MIR4280HG, MIR4281, MIR4288, MIR4295, MIR4300HG, MIR4324, MIR4425, MIR4432HG, MIR4434,
MIR4449, MIR4453HG, MIR4470, MIR4489, MIR4492, MIR4512, MIR4521, MIR4530, MIR4533, MIR454, MIR4634, MIR4638, MIR4653, MIR4727, MIR4730, MIR4733, MIR4734, MIR4754, MIR4757, MIR490, MIR5088, MIR5091, MIR5188, MIR548AK, MIR548AL,
MIR548AW, MIR548V, MIR5587, MIR5588, MIR5695, MIR5696, MIR574, MIR6090, MIR6124, MIR615, MIR647, MIR6504, MIR659, MIR6737, MIR6747, MIR6781, MIR6802, MIR6803, MIR6814, MIR6815, MIR6821, MIR6825, MIR6853, MIR7-3HG, MIR7106,
MIR759, MIR762HG, MIR7849, MIR924HG, MIRLET7A2, MIRLET7IHG, MIS18A, MIS18BP1, MISFA, MISO1, MISP3, MITD1, MIX23, MKKS, MKLN1, MKLN1-AS, MKNK1, MKRN2, MKS1, MLLT1, MLLT10, MLLT11, MLLT3, MLLT6, MLPH,
MLST8, MLXIPL, MMAB, MMD, MME, MMP11, MMP15, MMP16, MMP17, MMP2, MMP24OS, MMP28, MMP3, MMRN1, MMS19, MMUT, MND1, MNMIP1, MNT, MOAP1, MOB1A, MOB3C, MOB4, MOCS1, MOGS,
MOK, MORC2-AS1, MORC3, MORF4L1, MORF4L2, MORN1, MORN5, MOS, MOSMO, MOSPD2, MOXD1, MPC2, MPDU1, MPDU1-AS1, MPDZ, MPG, MPHOSPH6, MPHOSPH9, MPIG6B, MPLKIP, MPND, MPP2, MPRIP, MPZL1, MPZL3,
MRC2, MRE11, MREGP1, MRFAP1, MRFAP1L2, MRGBP, MRGPRX1, MRM2, MRM3, MRNIP, MRNIP-DT, MROH1, MROH6, MROH8, MRPL1, MRPL10, MRPL11, MRPL18, MRPL19, MRPL2, MRPL21, MRPL3, MRPL30, MRPL34, MRPL35,
MRPL36, MRPL38, MRPL39, MRPL4, MRPL40, MRPL44, MRPL47, MRPL50, MRPL51, MRPL55, MRPL58, MRPS17P3, MRPS18B, MRPS18C, MRPS2, MRPS24, MRPS31, MRPS34, MRPS5, MRPS6, MRPS9, MRPS9-AS1, MRTFA, MRTFB, MRTO4,
MSANTD2, MSANTD3, MSANTD4, MSH3, MSH5, MSH5-SAPCD1, MSH6, MSI1, MSI2, MSL1, MSL2, MSLNL, MSRA, MSRB2, MSRB3, MT-RNR1, MT-TF, MT-TP, MT1E, MT1F, MT1JP, MT1X, MT2A, MT4, MTA2,
MTATP6P26, MTCH1, MTCH2, MTCL1, MTCO3P12, MTCO3P43, MTCYBP45, MTDH, MTERF1, MTERF2, MTERF3, MTERF4, MTF1, MTF2, MTFR1, MTFR1L, MTFR2, MTG2, MTHFD1, MTHFD2L, MTHFR, MTHFS, MTHFSD, MTIF2, MTIF3,
MTMR2, MTMR4, MTMR8, MTMR9, MTNAP1, MTND1P7, MTND1P9, MTOR, MTR, MTREX, MTRF1, MTRFR, MTRR, MTSS1, MTSS2, MTURN, MTUS1, MTX1, MTX2, MUC1, MUC12-AS1, MUC16, MUCL3, MUL1, MUS81,
MUTYH, MVB12A, MVK, MX1, MX2, MXD1, MXD4, MXI1, MXRA7, MYADM, MYBL1, MYBPC1, MYC, MYCBP2, MYCBPAP, MYD88, MYDGF, MYG1, MYH7B, MYH9, MYL12A, MYL12B, MYL3, MYL6, MYL6B-AS1,
MYL9, MYLIP, MYLK, MYNN, MYO10, MYO15A, MYO18A, MYO18B, MYO19, MYO1B, MYO1D, MYO1E, MYO9A, MYOCD, MYOF, MYOM1, MYOM2, MYORG, MYOZ2, MYOZ3, MYZAP, MZF1, MZT1, MZT2A, MZT2B,
N4BP1, N4BP2, NAA10, NAA15, NAA16, NAA20, NAA25, NAA30, NAA35, NAA38, NAA40, NAAA, NAB1, NAB2, NABP1, NABP2, NACAD, NACC1, NADK2, NADSYN1, NAE1, NAF1, NAGK, NAGLU, NAGPA,
NAGPA-AS1, NAGS, NAIF1, NAMPT, NAMPT-AS1, NANS, NAP1L4, NAPA, NAPB, NAPEPLD, NARF, NARF-AS2, NARS1, NASP, NAT10, NAT14, NAT9, NATD1, NAV2, NAXD-AS1, NBAS, NBEA, NBEAL1, NBN, NBPF25P,
NBPF3, NBR2, NCALD, NCAPD2, NCAPD3, NCAPG, NCAPG2, NCAPH, NCBP1, NCBP2, NCBP2AS2, NCBP3, NCK1-DT, NCKAP1, NCKAP5, NCKIPSD, NCOA1, NCOA2, NCOA3, NCOA6, NCOA7, NCOR2, NCS1, NCSTN, NDC80,
NDE1, NDEL1, NDFIP2, NDFIP2-AS1, NDRG2, NDRG3, NDRG4, NDST1, NDST2, NDST3, NDUFA10, NDUFA11, NDUFA3, NDUFA5, NDUFA6, NDUFA6-DT, NDUFA9, NDUFAB1, NDUFAF1, NDUFAF2, NDUFAF3, NDUFAF5, NDUFAF6, NDUFAF8, NDUFB11,
NDUFB2, NDUFB2-AS1, NDUFB5, NDUFB9, NDUFC1, NDUFS2, NDUFS3, NDUFS6, NDUFS7, NDUFV2, NDUFV2-AS1, NDUFV3, NEAT1, NECAB3, NECAP1, NECAP2, NECTIN3, NEDD1, NEDD4, NEGR1, NEIL2, NEK1, NEK4P2, NEK5, NEK6,
NEK7, NEK8, NELFA, NELFB, NELFCD, NEMF, NEMP1, NEMP2, NEMP2-DT, NENF, NEPRO-AS1, NES, NET1, NETO2, NEURL1B, NEURL2, NF1, NF2, NFASC, NFAT5, NFATC3, NFATC4, NFE2, NFE2L1, NFE2L1-DT,
NFE2L2, NFE2L3, NFIA, NFIB, NFIL3, NFIX, NFKB1, NFKB2, NFKBIA, NFKBID, NFKBIE, NFKBIL1, NFKBIZ, NFS1, NFX1, NFYA, NFYC, NGLY1, NGRN, NHEJ1, NHERF2, NHLRC3, NHSL3, NIBAN2, NICN1,
NID2, NIF3L1, NIFK, NIFK-AS1, NIFKP6, NIN, NINJ1, NINJ2, NIP7, NIPAL1, NIPSNAP1, NIPSNAP2, NISCH, NIT1, NIT2, NKAIN1, NKAPD1, NKAPL, NKAPP1, NKIRAS2, NKTR, NKX6-1, NLE1, NLGN1, NLK,
NLRC5, NLRP12, NLRX1, NMD3, NME2, NME6, NMNAT1, NMRAL1, NMT1, NMU, NNMT, NNT, NOB1, NOC3L, NOC4L, NOCT, NOD1, NOD2, NOG, NOL3, NOL4L, NOL4L-DT, NOL6, NOL8, NOL9,
NOP14, NOP2, NOP56, NOPCHAP1, NORAD, NOS1AP, NOTUM, NOVA1, NOX4, NOX5, NOXA1, NOXO1, NPAS2, NPAS3, NPAS4, NPAT, NPBWR2, NPC1, NPEPPS, NPEPPSP1, NPHP1, NPHP3, NPHP3-AS1, NPHP4, NPIPB2,
NPL, NPLOC4, NPRL3, NPTN, NPTX1, NPY, NPY1R, NR1D1, NR1H3, NR1I2, NR1I3, NR2C1, NR2C2, NR2F1, NR2F1-AS1, NR2F2, NR3C1, NR3C2, NR4A2, NR4A3, NR6A1, NRBF2, NRBP1, NRCAM, NRDE2,
NREP, NRF1, NRG1, NRG1-IT3, NRG2, NRG4, NRGN, NRM, NRN1, NRN1L, NRP1, NRP2, NRSN2, NRSN2-AS1, NRXN2, NSD1, NSD2, NSD3, NSFL1C, NSMAF, NSMCE2, NSRP1, NSUN2, NSUN6, NT5C,
NT5C1A, NT5C2, NT5C3B, NT5E, NT5M, NTAN1, NTAQ1, NTF3, NTHL1, NTMT1, NTN3, NTNG1, NTPCR, NUAK1, NUB1, NUBP2, NUBPL, NUCB1, NUCB2, NUCKS1, NUCLEOLIN, NUDC, NUDCD2, NUDCD3, NUDT1,
NUDT16, NUDT16-DT, NUDT18, NUDT22, NUDT3, NUDT4, NUDT5, NUF2, NUFIP1, NUMBL, NUP153, NUP155, NUP160, NUP188, NUP43, NUP58, NUP62, NUP93, NUP93-DT, NUS1, NUTF2, NUTM2A-AS1, NVL, NWD2, NXF1,
NXN, NXPE3, NXPH3, NXT1, NXT2, NYAP1, OARD1, OAS3, OAZ1, OAZ2, OCEL1, OCIAD1, ODAD1, ODC1, ODF2, ODF2L, OFD1, OGA, OGDH, OGFOD2, OGFOD3, OGT, OIP5-AS1, OLA1, OLFML2B,
OLMALINC, OLR1, OPALIN, OPRM1, OPTN, OR10J6P, OR13C7, OR1C1, OR1N2, OR2V1, OR51B5, OR52Q1P, OR7E156P, ORAI1, ORAI3, ORC2, ORC6, ORMDL3, OSBP2, OSBPL10, OSBPL10-AS1, OSBPL11, OSBPL1A, OSBPL3, OSBPL7,
OSBPL9, OSBPL9P3, OSCAR, OSCP1, OSGEPL1, OSGEPL1-AS1, OSGIN1, OSGIN2, OSMR, OSR1, OSR2, OST4, OSTC, OSTM1, OTUB1, OTUD1, OTUD3, OTUD4, OTUD6B, OTUD6B-AS1, OTUD7B, OTULIN, OTULIN-DT, OTX1, OVOL2,
OXLD1, OXNAD1, OXSM, OXSR1, P2RX4, P2RX6, P3H1, P3H2, P3H2-AS1, P3H3, P3H4, P4HA3-AS1, P4HB, P4HTM, PA2G4, PABPC1, PABPC1L, PABPC4, PABPN1, PACRG, PACRGL, PACS1, PACSIN2, PADI1, PAF1,
PAFAH1B3, PAG1, PAICS, PAIP2, PAK1IP1, PAK5, PAK6-AS1, PALLD, PALM2, PALM2AKAP2, PALM3, PALS1, PAM, PAM16, PAN2, PAN3, PANK1, PANK1-AS1, PANK2, PANK3, PAPOLG, PAPSS1, PAPSS2, PAQR3, PAQR4,
PAQR5, PAQR5-DT, PARAIL, PARD3, PARD3B, PARK7, PARL, PARN, PARP1, PARP11-AS1, PARP12, PARP15, PARP2, PARP6, PARP8, PARP9, PASK, PATJ, PATL1, PATL1-DT, PATL2, PATZ1, PAWR, PAX1, PAXBP1,
PAXBP1-AS1, PBRM1, PBX1, PBX3, PC, PCBD2, PCBP1, PCBP1-AS1, PCBP2, PCBP3, PCBP4, PCCA, PCDH10, PCDH9, PCDHB16, PCED1B, PCGF2, PCGF3, PCGF6, PCID2, PCIF1, PCK2, PCLAF, PCLO, PCMTD1,
PCMTD2, PCNA, PCNP, PCNT, PCNX1, PCNX2, PCNX3, PCNX4, PCNX4-DT, PCOLCE, PCSK6, PCSK7, PCTP, PCYOX1, PCYOX1L, PCYT1A, PCYT2, PDAP1, PDCD10, PDCD1LG2, PDCD2L, PDCD6IP, PDCL3, PDE11A, PDE3A,
PDE4A, PDE4B, PDE4C, PDE4D, PDE4D-AS1, PDE6D, PDE7A, PDGFA, PDGFC, PDHA1, PDHX, PDIA6, PDK1, PDK2, PDLIM3, PDLIM5, PDPK1, PDPR, PDS5A, PDS5B, PDSS1, PDSS2, PDXDC1, PDXK, PDXP,
PDXP-DT, PDZD2, PDZD7, PEA15, PEAK1, PEAR1, PEBP1, PECR, PEG10, PELI2, PELI3, PELO, PELO-AS1, PELP1, PELP1-DT, PEMT, PEPD, PER2, PET117, PEX1, PEX11B, PEX11G, PEX13, PEX2, PEX26,
PEX3, PEX5, PEX6, PFDN2, PFDN4, PFKFB3-AS1, PFKL, PFKP, PFKP-DT, PFN1, PFN2, PFN4, PGAM1, PGAM5, PGBD1, PGBD2, PGBD3P1, PGBD3P2, PGBD4, PGD, PGLYRP1, PGM1, PGM2, PGM2L1, PGP,
PGPEP1, PGRMC1, PGS1, PHACTR1, PHACTR4, PHB2, PHC1, PHC2, PHETA2, PHF11, PHF12, PHF19, PHF2, PHF20, PHF20L1, PHF21A, PHF23, PHF3, PHGDH, PHIP, PHKB, PHKG2, PHLDA2, PHLDB1, PHLDB2,
PHLPP1, PHLPP2, PHOSPHO1, PHOSPHO2, PHRF1, PHTF1, PHTF2, PHYH, PI4K2A, PI4KB, PIAS1, PIAS3, PIAS4, PIBF1, PICALM, PICART1, PIDD1, PIERCE1, PIEZO2, PIGC, PIGH, PIGL, PIGO, PIGO-AS1, PIGP,
PIGQ, PIGT, PIGU, PIGV, PIH1D1, PIH1D2, PIK3C2B, PIK3CA, PIK3CB, PIK3CD, PIK3CD-AS2, PIK3R1, PIK3R2, PIK3R3, PIKFYVE, PIM1, PIM3, PIMREG, PINK1, PINLYP, PINX1, PIP4K2A, PIP4K2B, PIP4K2C, PIP4P1,
PIP4P2, PIP5K1A, PIP5KL1, PIPOX, PISD, PITHD1, PITPNC1, PITX2, PIWIL4, PIWIL4-AS1, PJVK, PKD1L1, PKD1L2, PKD2, PKD2L2, PKDCC, PKIB, PKIG, PKM, PKMP3, PKMYT1, PKN1, PKN2, PKN3, PKNOX2-DT,
PKP2, PKP3, PKP4, PLA2G12A, PLA2G4C, PLA2G4D, PLA2G4E, PLA2G4E-AS1, PLA2G7, PLAA, PLAC8, PLAC9P1, PLAG1, PLAGL2, PLAU, PLBD1-AS2, PLBD2, PLCB3, PLCB4, PLCD1, PLCD3, PLCG1, PLCG1-AS1, PLCH1, PLCL1,
PLCXD2, PLD1, PLD3, PLEC, PLEKHA3, PLEKHA5, PLEKHA6, PLEKHA8, PLEKHA8P1, PLEKHF1, PLEKHF2, PLEKHG2, PLEKHG4, PLEKHG7, PLEKHH1, PLEKHH2, PLEKHH3, PLEKHM1, PLEKHM3, PLEKHO1, PLEKHO2, PLIN2, PLIN3, PLLP, PLOD2,
PLOD3, PLPBP, PLPP1, PLPP4, PLPP5, PLPPR2, PLPPR5, PLRG1, PLSCR1, PLSCR4, PLXDC1, PLXDC2, PLXNA4, PLXNB2, PLXNC1, PLXND1, PM20D2, PMAIP1, PMEL, PMEPA1, PMF1, PMF1-BGLAP, PML, PMP22, PMS2,
PMS2P3, PNKP, PNMA1, PNO1, PNP, PNPLA3, PNPLA6, PNPLA7, PNPO, PNRC1, PNRC1-DT, PNRC2, PODNL1, POFUT1, POFUT2, POFUT3, POGK, POGLUT3, POGZ, POLA2, POLD1, POLD3, POLDIP2, POLE, POLE2,
POLE3, POLE4, POLG, POLG-DT, POLH, POLK, POLM, POLR1B, POLR1C, POLR1H, POLR1HASP, POLR2B, POLR2C, POLR2D, POLR2I, POLR2L, POLR2M, POLR3C, POLR3D, POLR3E, POLR3F, POLR3G, POLR3GL, POLR3H, POLR3K,
POM121L12, POMGNT1, POMK, POMP, POMT2, PON2, POP7, POPDC3, POR, PORCN, PORCN-DT, POU2F1, POU2F2, POU3F1, POU5F1, POU5F1P4, POU6F2, PPA1, PPA2, PPAN, PPAN-P2RY11, PPARA, PPARD, PPARGC1A, PPARGC1B,
PPAT, PPBPP1, PPBPP2, PPCDC, PPCS, PPDPF, PPEF1, PPFIA1, PPFIA4, PPFIBP1, PPFIBP2, PPHLN1, PPIA, PPIB, PPIC, PPID, PPIG, PPIH, PPIL3, PPIP5K2, PPM1B, PPM1E, PPM1F, PPM1J, PPM1L,
PPM1M, PPM1N, PPME1, PPOX, PPP1CA, PPP1CB, PPP1R10, PPP1R11, PPP1R12A, PPP1R12B, PPP1R13B, PPP1R13B-DT, PPP1R13L, PPP1R14B, PPP1R15A, PPP1R16B, PPP1R18, PPP1R1A, PPP1R1C, PPP1R35, PPP1R35-AS1, PPP1R37, PPP1R3C, PPP1R3D, PPP1R3E,
PPP1R7, PPP1R8, PPP1R9B, PPP2CA, PPP2CB, PPP2R1B, PPP2R2A, PPP2R3A, PPP2R5A, PPP2R5B, PPP2R5C, PPP2R5D, PPP2R5E, PPP3CA, PPP3CA-DT, PPP3CB, PPP3CB-AS1, PPP3R1, PPP4C, PPP4R1, PPP4R2, PPP4R3A, PPP5C, PPP5D1P, PPP6C,
PPP6R1, PPP6R2, PPP6R3, PPRC1, PPTC7, PRANCR, PRB2, PRC1-AS1, PRCC, PRCP, PRDM10, PRDM10-DT, PRDM12, PRDM15, PRDM16-DT, PRDM4, PRDM8, PRDX1, PRDX3, PRDX4, PRDX5, PRECSIT, PRELID2, PREPL, PREX1,
PRIM2, PRIMPOL, PRKAA1, PRKAB1, PRKAB1-AS1, PRKAB2, PRKACB, PRKAG1, PRKAG2, PRKAR1A, PRKCE, PRKCG, PRKCH, PRKCZ, PRKD2, PRKD3, PRKD3-DT, PRKDC, PRKG1, PRKN, PRKRA, PRKRIP1, PRMT1, PRMT2IP, PRMT3,
PRMT5, PRMT5-DT, PRMT7, PRMT8, PRMT9, PRNP, PROC, PROCA1, PRODHLP, PROKR1, PRORSD1P, PROS1, PROSER1, PROSER2-AS1, PROSER3, PRP4K, PRPF31, PRPF38B, PRPF40A, PRPF40B, PRPF8, PRPSAP1, PRPSAP2, PRR12, PRR14L,
PRR16, PRR3, PRR5L, PRRC2A, PRRC2C, PRRG4, PRSS12, PRSS2, PRSS23, PRSS27, PRSS36, PRSS3P1, PRSS8, PRTFDC1, PRTG, PRUNE1, PRUNE2, PRXL2C, PSCA, PSEN1, PSEN2, PSG6, PSG8, PSMA3, PSMA3-AS1,
PSMA4, PSMA5, PSMA7, PSMB11, PSMB3, PSMB4, PSMB6, PSMB9, PSMC2, PSMC3, PSMC3IP, PSMC5, PSMC6, PSMD1, PSMD11, PSMD12, PSMD2, PSMD3, PSMD4, PSMD5, PSMD6, PSMD8, PSMD9, PSME1, PSME3,
PSME3IP1, PSME4, PSMF1, PSMG2, PSMG3, PSMG3-AS1, PSORS1C1, PSPC1, PSPH, PSRC1, PSTK, PTAR1, PTBP2, PTCH1, PTCH2, PTCHD3, PTDSS1, PTEN, PTGDR, PTGDR2, PTGDS, PTGER4, PTGES2, PTGES2-DT, PTGES3L,
PTGES3L-AARSD1, PTGFR, PTGFRN, PTGIR, PTGIS, PTGR1, PTGR3, PTH1R, PTK2, PTK2B, PTK6, PTMA, PTOV1, PTOV1-AS1, PTP4A2, PTPA, PTPN1, PTPN11, PTPN12, PTPN14, PTPN18, PTPN4, PTPN9, PTPRA, PTPRB,
PTPRF, PTPRG, PTPRH, PTPRK, PTPRO, PTPRS, PTPRT, PTPRT-DT, PTPRU, PTRH2, PTRHD1, PTS, PUF60, PUM1, PUM2, PURB, PUS7, PUSL1, PVT1, PWWP2A, PWWP3A, PXK, PXMP2, PXT1, PYCR2,
PYCR3, PYGB, PYGL, PYGO1, PYM1, PYURF, PYY, PYY2, QARS1, QDPR, QNG1, QPCT, QPCTL, QRICH1, QSER1, QSOX1, QSOX2, QTMAN, QTRT2, R3HCC1, R3HDM2, R3HDM2-DT, RAB11A, RAB11B-AS1, RAB11FIP2,
RAB11FIP3, RAB11FIP5, RAB13, RAB14, RAB15, RAB18, RAB19, RAB1B, RAB20, RAB23, RAB26, RAB27A, RAB28, RAB29, RAB31, RAB32, RAB34, RAB35, RAB35-AS1, RAB38, RAB39B, RAB3D, RAB3IP, RAB3IP-DT, RAB40B,
RAB40C, RAB43, RAB4A, RAB4A-AS1, RAB4B, RAB5IF, RAB6A, RAB7A, RAB8A, RABAC1, RABEP2, RABEPK, RABGAP1L, RABGGTA, RABGGTB, RABL2A, RAC1, RAC3, RACK1, RAD1, RAD21, RAD21-AS1, RAD23B, RAD50, RAD51,
RAD51-AS1, RAD51AP1, RAD51D, RAD52, RAD54B, RAD54L, RAD9A, RAE1, RAG1, RAI1, RAI14, RALA, RALB, RALBP1, RALGAPA1, RALGAPA2, RALGAPB, RALGDS, RALGPS1, RALY, RAN, RANBP17, RANBP2, RANBP3, RANBP9,
RANGAP1, RAP1A, RAP1B, RAP1GAP, RAP2A, RAP2C, RAP2C-AS1, RAPGEF1, RAPGEF2, RAPGEF3, RAPGEFL1, RAPH1, RARA, RARG, RARRES1, RASA1, RASA2, RASD1, RASGEF1B, RASGRP3, RASL10B, RASL11A, RASL11B, RASL12, RASSF1,
RASSF2, RASSF3, RASSF3-AS1, RASSF4, RASSF7, RASSF8, RAVER1, RAVER2, RB1-DT, RB1CC1, RBAK, RBAK-RBAKDN, RBBP4, RBBP5, RBBP6, RBBP7, RBCK1, RBKS, RBL2, RBM10, RBM14, RBM15, RBM17, RBM18, RBM24,
RBM25, RBM28, RBM33, RBM33-DT, RBM38, RBM39, RBM42, RBM45, RBM48, RBM4B, RBM6, RBMS1, RBPJ, RBSN, RBX1, RC3H2, RCAN1, RCBTB2, RCC1, RCC2, RCCD1, RCL1, RCN1, RCN2, RCOR1

Factor: ERCC6 (ERCC excision repair 6, chromatin remodeling factor)
